Potassium in urine 30520 raw
Homo sapiens, Enrichr library UK Biobank GWAS v1

Set type: genes mapped to variants associated with a trait
Resource: https://www.ukbiobank.ac.uk/tag/gwas/

Genes (21):
- ADRA2C (adrenoceptor alpha 2C)
- AHR (aryl hydrocarbon receptor)
- CEP72 (centrosomal protein 72)
- CYP1A1 (cytochrome P450 family 1 subfamily A member 1)
- CYP21A2 (cytochrome P450 family 21 subfamily A member 2)
- ELL (elongation factor for RNA polymerase II)
- HLA-B (major histocompatibility complex, class I, B)
- HLA-DQA1 (major histocompatibility complex, class II, DQ alpha 1)
- KIRREL3 (kirre like nephrin family adhesion molecule 3)
- LRP1B (LDL receptor related protein 1B)
- NEK10 (NIMA related kinase 10)
- OR14J1 (olfactory receptor family 14 subfamily J member 1)
- RPP21 (ribonuclease P subunit p21)
- SCAND3 (SCAN domain containing 3)
- SKOR2 (SKI family transcriptional corepressor 2)
- TCF4 (transcription factor 4)
- TMEM17 (transmembrane protein 17)
- TRIM27 (tripartite motif containing 27)
- ZKSCAN8 (zinc finger with KRAB and SCAN domains 8)
- ZNF322 (zinc finger protein 322)
- ZNF391 (zinc finger protein 391)
